GO0014031 mesenchymal cell development
Mus musculus, miEAA, miRWalk GO mature

microRNAs (14):
- mmu-miR-146a-5p
- mmu-miR-15a-5p
- mmu-miR-16-5p
- mmu-miR-181a-1-3p
- mmu-miR-181a-5p
- mmu-miR-195a-5p
- mmu-miR-210-3p
- mmu-miR-30e-5p
- mmu-miR-340-5p
- mmu-miR-34a-5p
- mmu-miR-34c-5p
- mmu-miR-449a-5p
- mmu-miR-497a-5p
- mmu-miR-503-5p
